Organism: Mus musculus
Source: miEAA, NPInter mature

microRNAs (5):
- mmu-miR-182-5p
- mmu-miR-674-3p
- mmu-miR-466f-3p
- mmu-miR-96-5p
- mmu-miR-466i-3p

microRNA set: Tns3
